# reduced levels of reactive oxygen species

Organism: Caenorhabditis elegans
Source: WormBase phenotype annotations

Animals exhibit reduced endogenous levels of reactive oxygen species (chemically reactive molecules containing oxygen) compared to that observed in control animals.

Genes whose perturbation gives this phenotype (11):
- phb-2 (Mitochondrial prohibitin complex protein 2): (RNAi) WBPaper00035277
- pmk-1 (Mitogen-activated protein kinase pmk-1): (allele) WBPaper00040454
- prx-13 (Peroxisomal membrane protein PEX13): (RNAi) WBPaper00040988
- prx-5 (TPR_REGION domain-containing protein): (RNAi) WBPaper00040988
- prx-11 (Peroxisomal biogenesis factor 11): (RNAi) WBPaper00040988
- skpo-3 (peroxidase): (RNAi) WBPaper00040988
- frh-1 (Frataxin, mitochondrial): (RNAi) WBPaper00041842
- pxmp-4 (Peroxisomal membrane protein 4): (RNAi) WBPaper00040988
- daf-2 (Insulin-like receptor subunit beta;Protein kinase domain-containing protein;receptor protein-tyrosine kinase): (allele) WBPaper00035277
- phb-1 (Mitochondrial prohibitin complex protein 1): (RNAi) WBPaper00035277
- linc-161 (ncRNA): (RNAi) WBPaper00040988

Further genes annotated to more specific terms (1):
- daf-22 (Non-specific lipid-transfer protein-like 2)

Identifier: WBPhenotype:0002239
Parent terms: is a reactive oxygen species homeostasis variant
Child terms with annotated genes: hydrogen peroxide levels reduced (1)
